azobenzene reductase (NADP+) activity
Escherichia coli K-12, Gene Ontology annotations

Catalysis of the reaction: aniline + N,N-dimethyl-1,4-phenylenediamine + 2 NADP+ = 4-(dimethylamino)azobenzene + 2 H+ + 2 NADPH.

Identifier: GO:0050446
Parent terms: is a oxidoreductase activity, acting on other nitrogenous compounds as donors, with NAD or NADP as acceptor
Aspect: molecular function
Evidence codes: IDA direct assay

Genes annotated directly (1):
- azoR (FMN dependent NADH:quinone oxidoreductase): enables, IDA PMID:11583992
